GeneRIF Biological Term Annotations
Organism: Homo sapiens
Source: Harmonizome
Statements describing functions of genes distilled from biomedical publications

gipcapplakt: APPL1, GIPC1, TYRP1
preosteoclast: CSF1, MMP13
  Precursors of an osteoclast. (BRENDA Tissue and Enzyme Source Ontology, BTO_0004496)
distemper: NFKB1, NECTIN4, SLAMF1
trc40independent: GET3, PEX19, PEX26
tfpar1: F2R, F3, ITGAV, ITGB6
pyrimidines: ASS1, POLI, POLL, PTEN, SMUG1, UNG
  Any compound having a pyrimidine as part of its structure. (Chemical Entities of Biological Interest Ontology, CHEBI_39447)
pde2a: PDE2A, PDE5A
  phosphodiesterase 2A, cGMP-stimulated.  (NCBI Entrez Gene Database, 5138)
msl2: KAT8, MSL1, MSL2, MSL3
  male-specific lethal 2 homolog (Drosophila).  (NCBI Entrez Gene Database, 55167)
uaca: APIP, PAWR, UACA
  uveal autoantigen with coiled-coil domains and ankyrin repeats.  (NCBI Entrez Gene Database, 55075)
hmec: ELN, HBEGF, MMP7, VEGFA
neohesperidin: TAS1R2, TAS1R3
mkl2: BACH2, CDK16, MRTFB
  MKL/myocardin-like 2.  (NCBI Entrez Gene Database, 57496)
pacsin1: HTT, PACSIN1, TLR7, TLR9
  protein kinase C and casein kinase substrate in neurons 1.  (NCBI Entrez Gene Database, 29993)
cobll1: ARHGDIA, COBLL1, TM4SF1
  cordon-bleu WH2 repeat protein-like 1.  (NCBI Entrez Gene Database, 22837)
peli1: BCL6, NTN4, PELI1
  pellino E3 ubiquitin protein ligase 1.  (NCBI Entrez Gene Database, 57162)
sab: MAPK12, MBL2, SH3BP5
cagpai: CD69, CXCL8, MYD88, NOD1
stf: BTF3, F3, F7, IL6
musculotendinous: COL5A1, DTNA, GH1, IGF1
xuezhikang: APOE, MIR33A, MIR33B
gzf1: GZF1, NUCLEOLIN
  GDNF-inducible zinc finger protein 1.  (NCBI Entrez Gene Database, 64412)
ina6: BCL3, IL6ST, PAK1, PAK2, STAT3
clec9a: CLEC12A, CLEC9A, THBD
palbociclib: CDK6, CDKN1B, ERBB2
xct: ATF4, CAV1, CD44, IGF1, NFE2L2, SLC7A11
kctd15: KCTD15, PCSK1, PRRC2A, SEC16B, SH2B1, TFAP2A
  potassium channel tetramerization domain containing 15.  (NCBI Entrez Gene Database, 79047)
ant3: IL4, SLC25A4, SLC25A6, VDAC1
fgf23related: FGF23, PHEX
sfmbt2: HOXB13, SFMBT2
  Scm-like with four mbt domains 2.  (NCBI Entrez Gene Database, 57713)
sgpl1: HACL1, SGPL1
  sphingosine-1-phosphate lyase 1.  (NCBI Entrez Gene Database, 8879)
